Organism: Homo sapiens
Source: Enrichr library PFOCR Pathways 2023
Set type: genes read from a pathway figure of a published paper
Resource: https://pfocr.wikipathways.org/

Genes (12):
DLL4, NOTCH1, NOTCH2, JAG2, JAG1, NOTCH3, DLL1, RBPJ, NOTCH4, LFNG, NUMB, DLL3

Set: PMC7028093 F2
Study: PMC7028093
